GO term: peptide receptor activity
Species: Caenorhabditis elegans
Database: Gene Ontology annotations
Description: Combining with an extracellular or intracellular peptide to initiate a change in cell activity.
Identifier: GO:0001653
Parent terms: is a signaling receptor activity
Child terms with annotated genes: G protein-coupled peptide receptor activity (206)
Aspect: molecular function
Evidence codes: IBA biological aspect of ancestor

Genes annotated directly: enables, IBA (26):
- daf-11 (Receptor-type guanylate cyclase daf-11;guanylate cyclase)
- gcy-1 (Receptor-type guanylate cyclase gcy-1)
- gcy-20 (Receptor-type guanylate cyclase gcy-20)
- gcy-29 (Receptor-type guanylate cyclase gcy-29)
- gcy-3 (Guanylate cyclase;Receptor-type guanylate cyclase gcy-3)
- gcy-27 (Receptor-type guanylate cyclase gcy-27)
- gcy-12 (Receptor-type guanylate cyclase gcy-12)
- gcy-8 (Receptor-type guanylate cyclase gcy-8)
- odr-1 (guanylate cyclase)
- gcy-5 (Receptor-type guanylate cyclase gcy-5)
- gcy-6 (Receptor-type guanylate cyclase gcy-6)
- gcy-15 (Receptor-type guanylate cyclase gcy-15)
- gcy-17 (Receptor-type guanylate cyclase gcy-17)
- gcy-4 (Receptor-type guanylate cyclase gcy-4)
- gcy-25 (Receptor-type guanylate cyclase gcy-25)
- gcy-28 (Receptor-type guanylate cyclase gcy-28)
- gcy-14 (Receptor-type guanylate cyclase gcy-14)
- gcy-21 (Receptor-type guanylate cyclase gcy-21)
- gcy-23 (Receptor-type guanylate cyclase gcy-23)
- gcy-19 (Guanylate cyclase)
- gcy-22 (Receptor-type guanylate cyclase gcy-22)
- gcy-11 (Receptor-type guanylate cyclase gcy-11)
- gcy-7 (Guanylate cyclase;Receptor-type guanylate cyclase gcy-7)
- gcy-13 (Receptor-type guanylate cyclase gcy-13)
- gcy-9 (Receptor-type guanylate cyclase gcy-9)
- gcy-18 (Receptor-type guanylate cyclase gcy-18)

Further genes annotated to more specific terms (206):
srw-55, dmsr-9, srw-22, srw-54, srw-77, dmsr-1, glb-33, srw-67, srw-21, srw-23, dmsr-6, srw-134, srw-62, srw-102, srw-72, nmur-2, frpr-15, sprr-1, srw-129, gnrr-5, srw-19, dmsr-7, srw-84, srw-1, srw-14,
npr-8, dmsr-10, npr-12, srw-57, sqr-1, srw-66, dmsr-2, srw-111, srw-119, tkr-2, egl-6, srw-122, srw-20, C25F9.13, srw-76, srw-42, srw-115, srw-63, srw-117, srw-97, npr-27, srw-7, npr-22, AH9.4, npr-4,
ckr-2, srw-144, gnrr-6, srw-100, ZC266.1, frpr-7, sprr-3, tkr-1, npr-6, K03H6.1, frpr-8, srw-9, npr-38, dmsr-16, srw-48, srw-145, gnrr-2, ckr-1, srw-137, srw-140, srw-60, T02D1.4, srw-13, srw-56, npr-14,
srw-24, aexr-2, dmsr-3, F40A3.7, srw-71, srw-109, srw-68, srw-15, npr-5, srw-34, srw-8, frpr-10, srw-103, srw-35, srw-3, srw-101, dmsr-11, dhrr-1, srw-136, srw-113, srw-83, dmsr-5, srw-90, gnrr-3, gnrr-7,
srw-10, srw-40, daf-37, srw-82, srw-138, dmsr-8, frpr-19, aexr-1, srw-17, nmur-1, npr-2, srw-31, srw-133, srw-135, srw-32, srw-43, srw-89, srw-95, npr-11, dmsr-12, T26H8.5, srw-85, srw-98, npr-37, C09F12.3,
daf-38, srw-139, srw-53, M03F8.7, srw-118, srw-11, srw-39, srw-130, M01G12.16, srw-91, F52D10.4, npr-1, srw-61, npr-41, srw-143, srv-34, F13H6.5, srw-88, srw-38, srw-112, aex-2, ador-1, pdfr-1, seb-3, F09C6.16,
srw-108, srw-94, srw-99, dmsr-15, C34B4.3, srw-127, srw-59, srw-73, srw-41, dmsr-4, srw-16, frpr-9, npr-21, srw-107, srw-120, srw-69, srw-33, npr-7, npr-34, srw-142, srw-44, R13H4.7, T27C5.10, dmsr-14, npr-43,
dmsr-13, sprr-2, srw-4, srw-123, T26H8.4, C39B10.1, srw-124, Y75B12B.10, srw-12, gnrr-1, srw-121, npr-44, F38E1.6, srw-79, npr-10, srw-36, K01A6.6, srw-2, srw-26, Y70C5A.4, srw-6, tkr-3, npr-13, aexr-3, fshr-1,
dcar-1, C29F9.8, srw-29, srw-51, srw-87, srw-141
